Pathway: PID_PI3KCI_PATHWAY
Species: Rattus norvegicus
Database: MSigDB C2, Enrichment Map gene sets
Note: members projected from human orthologs

Genes (44):
Lck Pik3r1 Yes1 Hsp90aa1 Adap1 Blk Foxo3 Itk Fgr Hck Arf6 Rap1a Pik3r6 Syk Sgk1 Pik3r2 Pdpk1 Plekha1 Plcg1 Cyth3 Rac1 Arf5 Inppl1 Fyn Pik3cb
Nras Btk Pik3cg Zap70 Hras Pik3r5 Pik3cd Src Pik3r3 Blnk Dapp1 Kras Lyn Lat Plcg2 Pten Cyth2 Rhoa Arf1
